Gene set: hsa-miR-1908
Species: Homo sapiens
Database: Harmonizome dataset TargetScan Predicted Conserved microRNA Targets
Description: microRNA 1908. microRNAs (miRNAs) are short (20-24 nt) non-coding RNAs that are involved in post-transcriptional regulation of gene expression in multicellular organisms by affecting both the stability and translation of mRNAs. miRNAs are transcribed by RNA polymerase II as part of capped and polyadenylated primary transcripts (pri-miRNAs) that can be either protein-coding or non-coding. The primary transcript is cleaved by the Drosha ribonuclease III enzyme to produce an approximately 70-nt stem-loop precursor miRNA (pre-miRNA), which is further cleaved by the cytoplasmic Dicer ribonuclease to generate the mature miRNA and antisense miRNA star (miRNA*) products. The mature miRNA is incorporated into a RNA-induced silencing complex (RISC), which recognizes target mRNAs through imperfect base pairing with the miRNA and most commonly results in translational inhibition or destabilization of the target mRNA. The RefSeq represents the predicted microRNA stem-loop. [provided by RefSeq, Sep 2009] (NCBI Entrez Gene Database, 100302263)
Link: http://www.targetscan.org/cgi-bin/targetscan/vert_70/targetscan.cgi?mirg=hsa-miR-1908
Set type: microRNA
Association: target gene-microRNA associations predicted using conserved miRNA seed sequences
Measurement: association by computational motif search

Genes (67):
HSPG2, SLC17A7, MDGA1, ST3GAL2, UBE2M, NCDN, MINK1, MYL9, PCDHA5, PCDHA4, PCDHA7, PCDHA6, PCDHA1, PCDHA3, PCDHA2, PCDHA8, PCDHAC2, PCDHAC1, PCDHA10, PCDHA11, PCDHA12, PCDHA13, PCDHA9, EEF1A2, GRIN2D,
ASH1L, VPS37D, HOXC10, DPF1, PRRT1, ZNF385A, POU2F2, UNC13A, PITPNM3, CYTH2, KCNAB3, TLX2, CSMD2, SLC12A5, PHLDB3, EPHB3, LMX1B, NXPE3, CYP4F22, ARL4C, CKM, SBF1, AKT1S1, POU3F1, TGFB1,
HOXB8, PODNL1, CASZ1, PLEKHG5, ZBTB7B, JUNB, JUND, NRGN, KLC2, OTX1, PPFIA3, SLC25A35, NEUROD2, GDF11, CNP, PAX2, SOX12
